# MED13

Organism: Homo sapiens
Source: miEAA, miRTarBase mature

microRNAs (55):
- hsa-miR-200a-3p
- hsa-miR-4783-5p
- hsa-miR-95-5p
- hsa-miR-6511b-5p
- hsa-miR-5197-3p
- hsa-miR-6718-5p
- hsa-miR-103a-3p
- hsa-miR-4477a
- hsa-let-7b-5p
- hsa-miR-16-5p
- hsa-miR-6811-5p
- hsa-miR-548ao-5p
- hsa-miR-6831-3p
- hsa-miR-5585-3p
- hsa-miR-122b-5p
- hsa-miR-27b-5p
- hsa-miR-30c-5p
- hsa-miR-495-3p
- hsa-miR-5688
- hsa-miR-140-5p
- hsa-miR-1185-5p
- hsa-miR-205-5p
- hsa-miR-8485
- hsa-miR-7160-5p
- hsa-miR-27a-3p
- hsa-miR-196a-5p
- hsa-miR-548ax
- hsa-miR-4727-3p
- hsa-miR-338-5p
- hsa-miR-17-5p
- hsa-miR-3679-5p
- hsa-miR-151a-3p
- hsa-miR-3163
- hsa-miR-208a-3p
- hsa-miR-153-5p
- hsa-miR-27b-3p
- hsa-miR-4775
- hsa-miR-4708-5p
- hsa-miR-590-3p
- hsa-miR-568
- hsa-miR-562
- hsa-miR-329-3p
- hsa-miR-362-3p
- hsa-miR-5585-5p
- hsa-miR-203b-5p
- hsa-miR-224-5p
- hsa-miR-4460
- hsa-miR-141-3p
- hsa-miR-1253
- hsa-miR-5692a
- hsa-miR-5580-3p
- hsa-miR-1303
- hsa-miR-3605-5p
- hsa-miR-8084
- hsa-miR-595
